Gene list: Yellow fever
Species: Homo sapiens
Database: Enrichr library Rare Diseases GeneRIF Gene Lists
Set type: genes associated with a disease
Resource: https://www.ncbi.nlm.nih.gov/gene/about-generif

Genes (32):
- ARF4 (ARF GTPase 4)
- ARF5 (ARF GTPase 5)
- C4B (complement C4B (Chido/Rodgers blood group))
- CBLL1 (Cbl proto-oncogene like 1)
- CD40LG (CD40 ligand)
- CSNK1A1 (casein kinase 1 alpha 1)
- DNAJB1 (DnaJ heat shock protein family (Hsp40) member B1)
- DNAJC14 (DnaJ heat shock protein family (Hsp40) member C14)
- DYNLT1 (dynein light chain Tctex-type 1)
- EIF3L (eukaryotic translation initiation factor 3 subunit L)
- F10 (coagulation factor X)
- FGA (fibrinogen alpha chain)
- GRK2 (G protein-coupled receptor kinase 2)
- IFNB1 (interferon beta 1)
- IFNG (interferon gamma)
- IL33R (interleukin 33 receptor)
- IL6 (interleukin 6)
- ISG20 (interferon stimulated exonuclease gene 20)
- KPNA2 (karyopherin subunit alpha 2)
- KPNB1 (karyopherin subunit beta 1)
- MAPK1 (mitogen-activated protein kinase 1)
- MAPK3 (mitogen-activated protein kinase 3)
- NDST1 (N-deacetylase and N-sulfotransferase 1)
- PPIA (peptidylprolyl isomerase A)
- RIGI (RNA sensor RIG-I)
- RSAD2 (radical S-adenosyl methionine domain containing 2)
- SERPINE1 (serpin family E member 1)
- SNRPA (small nuclear ribonucleoprotein polypeptide A)
- SNX5 (sorting nexin 5)
- STING1 (stimulator of interferon response cGAMP interactor 1)
- TM9SF2 (transmembrane 9 superfamily member 2)
- TRIM56 (tripartite motif containing 56)
